Gene list: cdc73/paf1 complex
Species: Homo sapiens
Database: Harmonizome dataset COMPARTMENTS Text-mining Protein Localization Evidence Scores
Description: A multiprotein complex that associates with RNA polymerase II and general RNA polymerase II transcription factor complexes and may be involved in both transcriptional initiation and elongation. In Saccharomyces the complex contains Paf1p, Cdc73p, Ctr9p, Rtf1p, and Leo1p. (Gene Ontology, GO_0016593)
Set type: cellular component
Association: protein-cellular component associations from automated text-mining of biomedical literature
Measurement: association by text-mining

Genes (47):
- RTF1 (RTF1 homolog, Paf1/RNA polymerase II complex component)
- CTR9 (CTR9 component of Paf1/RNA polymerase II complex)
- CDC73 (cell division cycle 73)
- LEO1 (LEO1 component of Paf1/RNA polymerase II complex)
- SUPT5H (SPT5 homolog, DSIF elongation factor subunit)
- H2BC18 (H2B clustered histone 18)
- H2BC9 (H2B clustered histone 9)
- H2BC26 (H2B clustered histone 26)
- H2BC5 (H2B clustered histone 5)
- H2BC7 (H2B clustered histone 7)
- H2BC4 (H2B clustered histone 4)
- H2BC1 (H2B clustered histone 1)
- SETD1A (SET domain containing 1A, histone lysine methyltransferase)
- H3-7 (H3.7 histone (putative))
- H3-3A (H3.3 histone A)
- H3-3B (H3.3 histone B)
- SUPT6H (SPT6 homolog, histone chaperone and transcription elongation factor)
- SETD2 (SET domain containing 2, histone lysine methyltransferase)
- CHD1 (chromodomain helicase DNA binding protein 1)
- INTS6 (integrator complex subunit 6)
- RRP12 (ribosomal RNA processing 12 homolog)
- SUPT4H1 (SPT4 homolog, DSIF elongation factor subunit)
- SSU72 (SSU72 homolog, RNA polymerase II CTD phosphatase)
- HERC5 (HECT and RLD domain containing E3 ubiquitin protein ligase 5)
- BAZ1A (bromodomain adjacent to zinc finger domain 1A)
- ELF5 (E74 like ETS transcription factor 5)
- SKIC8 (SKI8 subunit of superkiller complex)
- CDK9 (cyclin dependent kinase 9)
- PHF6 (PHD finger protein 6)
- AFF1 (ALF transcription elongation factor 1)
- RNF20 (ring finger protein 20)
- AFF4 (ALF transcription elongation factor 4)
- PEG3 (paternally expressed 3)
- EOMES (eomesodermin)
- LSM4 (LSM4 homolog, U6 small nuclear RNA and mRNA degradation associated)
- MLLT1 (MLLT1 super elongation complex subunit)
- ELL (elongation factor for RNA polymerase II)
- SNRPN (small nuclear ribonucleoprotein polypeptide N)
- POLI (DNA polymerase iota)
- CPSF3 (cleavage and polyadenylation specific factor 3)
- CPSF1 (cleavage and polyadenylation specific factor 1)
- CARM1 (coactivator associated arginine methyltransferase 1)
- SOX17 (SRY-box transcription factor 17)
- NSMF (NMDA receptor synaptonuclear signaling and neuronal migration factor)
- NANOG (Nanog homeobox)
- GATA6 (GATA binding protein 6)
- GLI2 (GLI family zinc finger 2)
